Organism: Homo sapiens
Source: GenCC gene-disease validity submissions

Genes (1):
- SELENON (selenoprotein N): supportive (autosomal recessive, Orphanet) PMID:15122708

Disease: desmin-related myopathy with Mallory body-like inclusions
Identifier: MONDO:0019398
